high-affinity ferric iron transmembrane transporter activity
Escherichia coli K-12, Gene Ontology annotations

Enables the transfer of ferric iron (Fe(III) or Fe3+) ions from one side of a membrane to the other. In high-affinity transport the transporter is able to bind the solute even if it is only present at very low concentrations.

Identifier: GO:0015092
Parent terms: is a ferric iron transmembrane transporter activity
Aspect: molecular function
Evidence codes: IMP mutant phenotype; NAS non-traceable author statement

Genes annotated directly (1):
- fhuE (ferric coprogen/ferric rhodotorulic acid outer membrane transporter): enables, IMP PMID:31098021

Complexes and other annotated entities (7):
- Ferric-citrate outer membrane transporter complex: enables, NAS PMID:12618451
- Ferric-enterobactin outer membrane transporter complex: enables, NAS PMID:10383757
- fiu outer membrane transporter complex: enables, NAS PMID:12746439
- Ferric-catecholate outer membrane transporter complex: enables, NAS PMID:2139424
- Ferric-coprogen outer membrane transporter complex: enables, NAS PMID:2162465
- Ferric-enterobactin ABC transporter complex: enables, NAS PMID:10986237
- Ferric-citrate ABC transporter complex: enables, NAS PMID:2651410
